Organism: Mus musculus
Source: miEAA, NPInter mature

microRNAs (14):
mmu-miR-741-3p, mmu-miR-137-3p, mmu-miR-881-3p, mmu-miR-598-3p, mmu-miR-1963, mmu-miR-1224-5p, mmu-miR-680, mmu-miR-124-3p, mmu-miR-381-3p, mmu-miR-200a-3p, mmu-miR-669f-3p, mmu-miR-141-3p, mmu-miR-295-3p, mmu-miR-509-3p

microRNA set: Ankrd44
